# FTO-IN-6

Organism: Homo sapiens
Source: Probes & Drugs

Targets (5):
- EGLN1 (egl-9 family hypoxia inducible factor 1): biochemical pActivity 5.66
- FTO (FTO alpha-ketoglutarate dependent dioxygenase): biochemical pActivity 6.47
- KDM5B (lysine demethylase 5B): biochemical pActivity 4.33
- KDM6B (lysine demethylase 6B): biochemical pActivity 4.71
- HIF1AN (hypoxia inducible factor 1 subunit alpha inhibitor): biochemical pActivity 4.34
